PMC7958140-13073 2021 859 MOESM15 ESM.xlsx-Two fold-Phospho Up 2 Fold At 72Hpi Nucleic Acid Metabolism
Homo sapiens, Enrichr library Rummagene signatures

Study: PMC7958140
Set type: gene sets mined from supplementary tables of open-access papers
Resource: https://rummagene.com/

Labelled up (92):
AEBP2, AFAP1, ANLN, ARHGEF10, ARMCX3, ATRX, BCL9L, BIN1, BRPF1, BZW1, CACTIN, CARHSP1, CHGB, CLIP1, CTNND1, DCAF6, DDX46, DPYSL2, DVL2, EIF3C, EIF3CL, EIF4E, EIF4G1, EIF4G2, EIF5B,
FANCD2, FGD6, GCFC2, GIGYF1, GINS2, GRSF1, GTF3C1, HDGFL2, HNRNPUL2, ITPRID2, IWS1, JUP, LUC7L2, MCM3, MCM6, MKI67, MRPS16, MSH6, MTFR1L, NEK9, NHERF1, NKAP, NOL10, NOLC1, PARP4,
PDAP1, PDHA1, PEG10, PELO, PGM1, PHACTR4, PPP1R16A, PRKAB2, PRKCD, PRPF40A, PTGES3, RAD50, RNF20, RNPS1, RP9, RPL22L1, S100A3, SAFB, SKP1, SMC1A, SNRNP70, SPG21, SRSF2, SRSF4, SRSF5,
SSRP1, SUB1, SYNPO, THRAP3, THUMPD1, TLE4, TOP2A, TPD52, TPD52L2, TRIML2, TSR3, UHRF1, VCL, WBP11, YBX3, YTHDC1, ZMYM3
